Disease: plasminogen deficiency type I
Species: Rattus norvegicus
Database: Alliance of Genome Resources disease annotations
Description: A syndrome characterized by decreased serum plasminogen activity, decreased plasminogen antigen levels, and chronic mucosal pseudomembranous lesions typically manifesting as ligneous conjunctivitis that has material basis in homozygous or compound heterozygous mutation in PLG on chromosome 6q26.
Identifier: DOID:0111592
Synonyms: plasminogen deficiency, type 1
Parent terms: is a autosomal recessive disease; is a syndrome; is a conjunctivitis; is a Genetic Skin Diseases
Evidence codes: IEA electronic annotation

Associated genes (1):
- Plg (plasminogen): implicated via orthology, IEA based on PLG (Hsa)
